# dopamine receptor signaling pathway

Organism: Homo sapiens
Source: Harmonizome dataset GO Biological Process Annotations
Set type: biological process
Association: gene-biological process associations from curated gene annotations
Measurement: association by literature curation

The series of molecular signals generated as a consequence of a dopamine receptor binding to one of its physiological ligands. (Gene Ontology, GO_0007212)

Genes (26):
ADCY5, GNAQ, DRD4, NSG1, HRH2, CALY, GNG2, GNB1, GNA11, ADCY6, FLNA, DRD1, GNAL, GNA14, DRD3, RGS9, GNAS, NHERF1, OPRM1, GNAO1, NSG2, DRD2, DRD5, HTT, GNA15,
KLF16

Link: http://amigo.geneontology.org/amigo/term/GO:0007212
